MAFA (MAF bZIP transcription factor A)
Homo sapiens, ChEA3 tissue library, cervix

Content: genes co-expressed with the factor in samples of this tissue

Co-expressed genes (300):
RHBDL1, TOR2A, IL17REL, CILP2, FZD9, ADAT3, DCXR, CLIC3, C1QTNF8, METRN, GPS1, ETV2, YDJC, HSPB7, PGP, CEBPA, ATG4D, SLC25A22, FBXL6, DUSP8, CTAG2, GPT, COMTD1, IRF2BP1, CASKIN2,
MRPL23, MEIOSIN, MNX1, GRIN1, STRA13, PRSS56, FAM222A, KREMEN2, NAPRT, PNPLA2, NME3, THAP7, FBXL15, TIMM44, UBALD1, PABPN1L, RPUSD1, ANTKMT, GFUS, SELENOM, AC009133.22, AJM1, NDUFAF3, SNAPC4, HAGHL,
DUS1L, GAS2L1, CBX4, C8G, FAM174C, FSTL3, ABHD8, GRIN3B, TNK1, PLEKHF1, RP11-45M22.4, ZGLP1, TIMM29, RHOT2, TRIM47, CITED4, DNLZ, GCAT, DNASE1L2, MRPL38, B4GALNT4, MCAT, ABTB2, PITX3, ADAMTSL5,
EPOP, C8orf82, NUBP2, NAA38, ERF, SSC4D, DCAF15, HSF1, FSCN2, INPP5J, TIMM13, AMH, CBX8, E4F1, HIC2, ADM5, SLC25A1, SLC33A2, TRABD, PWWP2B, ICAM5, DUS3L, SMIM1, HPS6, PRR7,
SHD, PRR25, SNAPC2, NDUFA11, SLC7A5P1, PIM3, METTL26, SLC10A3, PTGES2, ZNF598, N4BP3, TRAPPC14, ART5, MAPK7, ZC3H3, RTN4R, TBL3, SHARPIN, RP11-342M3.2, SLC25A10, FUOM, PWP2, RNF126, BBC3, PCYT2,
POLRMT, PHB2, SIRT7, BGLAP, CTXN1, CACTIN, TRIP6, SLC16A3, RRP1, SNCG, PUF60, MLST8, DLX3, CTU2, NSMF, CBARP, RPLP2, DALRD3, ANKRD9, RP11-313M3.1, IGFALS, RP11-20I23.3, FOXO6, STPG3, TENT5B,
MRPS12, TRMT2A, FOXL2, SLC4A2, NT5C, ZNF296, SHISA8, RASSF7, PUSL1, INPP5E, IER5L, GPR62, FASTK, TPRN, TRIM80P, NR2F6, LRRC14, PRSS57, CCDC78, CBX2, PDF, MYADML2, LRFN4, GLTPD2, ABCD1,
REPIN1, PCSK4, RGS9BP, ASPSCR1, SELENOO, APC2, EGFL7, LIN37, LRRC45, MYBPC3, EXOSC4, PHYHIP, ZDHHC8, RCE1, CDT1, SEMA3G, DMPK, PAXX, EFNA2, PRR22, SDF2L1, DAGLA, KLHL17, CASKIN1, UAP1L1,
TIGD5, ASPNAT, ST6GALNAC4, MPV17L2, RP13-766D20.1, ZFPM1, POR, MPND, MRPL4, MRPS34, YIF1B, CKB, SLC52A2, CCDC116, MYBBP1A, HDAC10, CHCHD10, OVOL3, ALYREF, XAB2, CRACR2B, GPER1, PYCR3, HIP1R, SOX18,
EMC6, BIN1, NKX2-8, LZTR1, TRMT1, POLRMTP1, CCDC137, SLC25A39, TEPSIN, ANKRD13B, CIAO3, F12, BRAT1, FASTKD4, RP1-169K13.3, HES4, ACD, MCRIP2, RHOV, AP5B1, CATSPERQ, SIX5, SLC39A4, EXOC3L1, CCNO,
DAPK3, MYL5, GPR137, RP11-736N17.11, THOC6, RAC3, GREP1, HYAL2, DLX2, CALY, AXIN1, LHB, NDUFAF8, APRT, CLUH, ZNF213, RANBP1, LRFN1, NECAB3, REXO1, TELO2, CATSPERD, CTU1, SSBP4, MIIP,
ARL4D, TMEM161A, GNB1L, ZNF628, KB-226F1.4, DEAF1, PLIN4, SMIM29, CAPN15, SCYL1, TP53I13, MYL11, KMT5C, TSPAN4, MAP2K7, GJC2, RHBDD3, PISD, MCIDAS, GH1, PROB1, TSSC4, GS1-393G12.13, TAS1R3, TLX3
